Organism: Gallus gallus
Source: Gene Ontology annotations
Aspect: molecular function
Evidence codes: IEA electronic annotation

Genes annotated directly: enables, IEA (5):
- BIN1 (bridging integrator 1)
- LOC100859272 (WAP four-disulfide core domain protein 2-like)
- CRB2 (crumbs 2, cell polarity complex component)
- SORL1 (sortilin related receptor 1)
- GAPDH (glyceraldehyde-3-phosphate dehydrogenase)

GO term: aspartic-type endopeptidase inhibitor activity
Binds to and stops, prevents or reduces the activity of aspartic-type endopeptidases.
Identifier: GO:0019828
Parent terms: is a endopeptidase inhibitor activity
